Escrt-ii complex (ESCRT-II)
Drosophila melanogaster, FlyBase gene groups

Identifier: FBgg0000207
Parent terms: subgroup of Endosomal sorting complexes required for transport (ESCRT)

Members (3):
- lsn (larsen)
- Vps25 (Vacuolar protein sorting 25)
- Vps36 (Vacuolar protein sorting 36)
